Organism: Homo sapiens
Source: miEAA, miRPathDB GO Biological process mature

microRNAs (13):
hsa-let-7a-5p, hsa-let-7b-5p, hsa-let-7c-5p, hsa-let-7e-5p, hsa-miR-125a-5p, hsa-miR-126-5p, hsa-miR-145-5p, hsa-miR-184, hsa-miR-23a-3p, hsa-miR-29b-3p, hsa-miR-34a-5p, hsa-miR-34c-5p, hsa-miR-451a

microRNA set: positive regulation of cell proliferation involved in kidney development
